# 15-hydroxyicosatetraenoate dehydrogenase activity

Organism: Macaca mulatta
Source: Gene Ontology annotations
Aspect: molecular function
Evidence codes: IEA electronic annotation

Catalysis of the reaction: NAD(P)+ + (15S)-15-hydroxy-5,8,11-cis-13-trans-icosatetraenoate = NAD(P)H + H+ + 15-oxo-5,8,11-cis-13-trans-icosatetraenoate.

Genes annotated directly (1):
- HPGD (15-hydroxyprostaglandin dehydrogenase): enables, IEA

Identifier: GO:0047034
Parent terms: is a oxidoreductase activity, acting on the CH-OH group of donors, NAD or NADP as acceptor
